Organism: Homo sapiens
Source: Gene Ontology annotations
Aspect: cellular component
Evidence codes: IBA biological aspect of ancestor; IDA direct assay; IEA electronic annotation; IPI physical interaction

Genes annotated directly (12):
- TRBC1: part of, IBA
- CD3D (CD3 delta subunit of T-cell receptor complex): part of, IPI PMID:31461748; IDA PMID:9485181; IBA; IEA
- TRA: part of, IDA PMID:31959982
- TRB: part of, IDA PMID:31461748; IDA PMID:31959982
- CD3E (CD3 epsilon subunit of T-cell receptor complex): part of, IPI PMID:31461748; IDA PMID:9485181; IBA; IEA
- TRAV27: part of, IDA PMID:21081917
- TRAC: part of, IPI PMID:31461748
- CD247 (CD247 molecule): part of, IPI PMID:31461748; IDA PMID:9485181; IBA
- TRBV19: part of, IDA PMID:21081917
- CD3G (CD3 gamma subunit of T-cell receptor complex): part of, IPI PMID:31461748; IDA PMID:9485181; IBA; IEA
- TRBC2: part of, IPI PMID:31461748; IBA
- PTPN6 (protein tyrosine phosphatase non-receptor type 6): part of, IEA

GO term: alpha-beta T cell receptor complex
A T cell receptor complex in which the TCR heterodimer comprises alpha and beta chains, associated with the CD3 complex; recognizes a complex consisting of an antigen-derived peptide bound to a class I or class II MHC protein.
Identifier: GO:0042105
Synonyms: alpha-beta T lymphocyte receptor complex; alpha-beta T-cell receptor complex; alpha-beta T-lymphocyte receptor complex; alpha-beta TCR complex
Parent terms: is a T cell receptor complex
